Disease: myopathy caused by variation in POMT2
Species: Homo sapiens
Database: GenCC gene-disease validity submissions
Identifier: MONDO:0700071

Genes (1):
- POMT2 (protein O-mannosyltransferase 2): definitive (autosomal recessive, ClinGen) PMID:14699049 PMID:15271988; strong (autosomal recessive, PanelApp Australia)
